Organism: Xenopus tropicalis
Source: Xenbase phenotype annotations

Genes whose perturbation gives this phenotype (1):
- magoh (mago homolog, exon junction complex subunit): morpholino injection PMID:14745953

Phenotype: increased size of the hindbrain
An increase in the size of the hindbrain.
Identifier: XPO:0103729
Synonyms: enlarged hindbrain
